Gene set: Miscarriage; stillbirth
Species: Homo sapiens
Database: Enrichr library PheWeb 2019
Set type: genes mapped to variants associated with a trait
Resource: http://pheweb.sph.umich.edu/

Genes (29):
- FOXO1 (forkhead box O1)
- EMX1 (empty spiracles homeobox 1)
- ADARB2 (adenosine deaminase RNA specific B2 (inactive))
- CPPED1 (calcineurin like phosphoesterase domain containing 1)
- POU2AF1 (POU class 2 homeobox associating factor 1)
- BLCAP (BLCAP apoptosis inducing factor)
- TMEM14B (transmembrane protein 14B)
- NCAM2 (neural cell adhesion molecule 2)
- CLEC4M (C-type lectin domain family 4 member M)
- RP11-637O19.3
- QKI (QKI, KH domain containing RNA binding)
- NGF (nerve growth factor)
- CSTF3 (cleavage stimulation factor subunit 3)
- SYCP2L (synaptonemal complex protein 2 like)
- GCM2 (GCM transcription factor 2)
- WNT4 (Wnt family member 4)
- OPTC (opticin)
- TRIM2 (tripartite motif containing 2)
- CALCR (calcitonin receptor)
- SIK2 (salt inducible kinase 2)
- NPHP4 (nephrocystin 4)
- H4C16 (H4 histone 16)
- GRIA4 (glutamate ionotropic receptor AMPA type subunit 4)
- TERF2IP (TERF2 interacting protein)
- TCL1A (TCL1 family AKT coactivator A)
- SPDL1 (spindle apparatus coiled-coil protein 1)
- PRELP (proline and arginine rich end leucine rich repeat protein)
- CWC22 (CWC22 spliceosome associated protein)
- FAM169BP (family with sequence similarity 169 member B, pseudogene)
